# Camk1d

Organism: Mus musculus
Source: miEAA, miRTarBase mature

microRNAs (13):
mmu-miR-223-3p mmu-miR-290a-5p mmu-miR-292a-5p mmu-miR-297a-5p mmu-miR-297b-5p mmu-miR-297c-5p mmu-miR-425-5p mmu-miR-466d-5p mmu-miR-466i-5p mmu-miR-466k mmu-miR-466l-5p mmu-miR-542-3p mmu-miR-758-3p
